Organism: Homo sapiens
Source: Harmonizome dataset GO Biological Process Annotations 2023
Set type: biological process
Association: gene-biological process associations from curated gene annotations
Measurement: association by literature curation

Genes (14):
ABCB11 ABCD1 ABCD2 AKT1 AKT2 IRS1 IRS2 LONP2 MFSD2A MTLN PLIN5 PPARA TWIST1 TYSND1

Set: regulation of fatty acid beta-oxidation
Any process that modulates the frequency, rate or extent of fatty acid bbeta-oxidation. (Gene Ontology, GO_0031998)
Link: http://amigo.geneontology.org/amigo/term/GO_0031998
